Pathway: RHOBTB GTPase Cycle
Species: Rattus norvegicus
Database: Reactome, Enrichment Map gene sets
Identifier: R-RNO-9706574.1
Note: members projected from human orthologs

Genes (34):
- Actg1 (actin, gamma 1)
- Actn1 (actinin, alpha 1)
- Cct2 (chaperonin containing TCP1 subunit 2)
- Cct6a (chaperonin containing TCP1 subunit 6A)
- Cct7 (chaperonin containing TCP1 subunit 7)
- Cdc37 (cell division cycle 37, HSP90 cochaperone)
- Cops2 (COP9 signalosome subunit 2)
- Cops4 (COP9 signalosome subunit 4)
- Cpsf7 (cleavage and polyadenylation specific factor 7)
- Cul3 (cullin 3)
- Ddx39b (DExD-box helicase 39B)
- Gps1 (G protein pathway suppressor 1)
- Hnrnpc (heterogeneous nuclear ribonucleoprotein C)
- Hsp90aa1 (heat shock protein 90 alpha family class A member 1)
- Hsp90ab1 (heat shock protein 90 alpha family class B member 1)
- Msi2 (musashi RNA-binding protein 2)
- Myo6 (myosin VI)
- Pde5a (phosphodiesterase 5A)
- Phip (PHIP subunit of CUL4-Ring ligase complex)
- Rbbp6 (RB binding protein 6, ubiquitin ligase)
- Rbmx (RNA binding motif protein, X-linked)
- Rhobtb1 (Rho-related BTB domain containing 1)
- Rhobtb2 (Rho-related BTB domain containing 2)
- Rnf20 (ring finger protein 20)
- Rock1 (Rho-associated coiled-coil containing protein kinase 1)
- Rock2 (Rho-associated coiled-coil containing protein kinase 2)
- Spen (spen family transcriptional repressor)
- Srrm1 (serine and arginine repetitive matrix 1)
- Stk38 (serine/threonine kinase 38)
- Tmod3 (tropomodulin 3)
- Tra2b (transformer 2 beta)
- Twf1 (twinfilin actin-binding protein 1)
- Txnl1 (thioredoxin-like 1)
- Vim (vimentin)
